Organism: Homo sapiens
Source: Human Phenotype Ontology gene annotations
Further genes annotated only to more specific terms: 488

Genes with this phenotype in their diseases (6):
- COL17A1 (collagen type XVII alpha 1 chain): Late-onset junctional epidermolysis bullosa (ORPHA:79406)
- COL7A1 (collagen type VII alpha 1 chain): Autosomal recessive generalized dystrophic epidermolysis bullosa, severe form (ORPHA:79408, frequent); Recessive dystrophic epidermolysis bullosa inversa (ORPHA:79409); Localized dystrophic epidermolysis bullosa, pretibial form (ORPHA:79410); 1 more
- FLI1 (Fli-1 proto-oncogene, ETS transcription factor): Peripheral primitive neuroectodermal tumor (ORPHA:370348, occasional)
- KCTD1 (potassium channel tetramerization domain containing 1): Scalp-ear-nipple syndrome (ORPHA:2036, very frequent)
- MGAT2 (alpha-1,6-mannosyl-glycoprotein 2-beta-N-acetylglucosaminyltransferase): MGAT2-CDG (ORPHA:79329, occasional)
- MMP1 (matrix metallopeptidase 1): Autosomal recessive generalized dystrophic epidermolysis bullosa, severe form (ORPHA:79408, frequent)

Phenotype: Abnormal scalp morphology
Any anomaly of the scalp, the skin an subcutaneous tissue of the head on which head hair grows.
Identifier: HP:0001965
Synonyms: Abnormality of the scalp; Anomaly of scalp
Parent terms: is a Abnormality of the head
Child terms with annotated genes: Prominent scalp veins (3); Cutis gyrata of scalp (6); Abnormality of the scalp hair (479); Scalp tenderness (7)
